Organism: Homo sapiens
Source: Enrichr library Rummagene kinases
Set type: gene sets mined from supplementary tables of open-access papers
Resource: https://rummagene.com/

Genes (712):
ABCE1, ABCF1, ABHD13, ACAT1, ACLY, ACTA2, ACTB, ACTBL2, ACTL6A, ACTN1, ADAR, AGO1, AGO2, AGO3, AHCY, AHNAK, AK2, AKAP8, ALB, ALDH9A1, ALDOA, ALYREF, AMPD1, ANXA2, ANXA2P2,
ANXA5, AP1B1, AP2A1, AP2A2, AP2B1, AP2M1, ARAP3, ARF1, ARID1A, ASCC2, ASCC3, ASPH, ATAD3A, ATAD3B, ATAD3C, ATIC, ATP1A1, ATP1A2, ATP2A1, ATP5F1A, ATP5F1B, ATP5F1C, ATP6V1B2, ATXN2, BAG4,
BANF1, BCS1L, BET1, BRIX1, BTF3, BYSL, C1QBP, C3, CAD, CAPRIN1, CAV1, CAVIN1, CAVIN2, CBR1, CBX1, CCDC171, CCT2, CCT3, CCT5, CCT6A, CCT7, CCT8, CDC42, CDC5L, CDKN2AIP,
CDS1, CFL1, CHTOP, CIRBP, CKAP4, CKB, CLIC1, CLTC, CMSS1, CNDP2, CNN2, COPB1, COPS3, COPS4, COPS5, COPS9, COXFA4, CPNE2, CPNE7, CPSF1, CPSF6, CSDE1, CSE1L, CSTA, CTPS1,
CTSD, CUL1, CUL4B, CUL5, DAP3, DARS1, DAZAP1, DDB1, DDX1, DDX17, DDX18, DDX21, DDX23, DDX27, DDX3X, DDX5, DDX50, DDX54, DDX56, DDX6, DHX15, DHX30, DHX36, DHX57, DHX9,
DIMT1, DKC1, DNAH12, DNAJA1, DNAJA3, DNAJC10, DNPH1, DRG1, DSG1, DSP, DUT, DYNC1H1, ECHS1, EEF1A1, EEF1A1P5, EEF1A2, EEF1B2, EEF1D, EEF1G, EEF2, EIF1AX, EIF1AY, EIF2AK2, EIF2S1, EIF2S2,
EIF2S3, EIF2S3B, EIF3A, EIF3F, EIF3H, EIF4A3, EIF5A, EIF5A2, EIF5AL1, EIF6, ELAVL1, ELAVL2, ELOA, ENO1, ENO2, EPB41L5, EPRS1, ETF1, EWSR1, EXOSC10, EXOSC5, FAM120A, FAM3C, FARS2, FASN,
FAU, FBL, FBXW8, FGFBP1, FKBP1A, FKBP1C, FLNA, FMR1, FRG1, FTSJ3, FUS, FXR1, FXR2, G3BP1, G3BP2, GAPDH, GART, GEMIN5, GFPT1, GLO1, GLOD4, GLYR1, GNL2, GNL3, GPATCH4,
GRHPR, GRSF1, GSPT1, GSTP1, GTPBP4, H1-0, H1-10, H1-2, H1-5, H2AZ2, H2BC13, HADHA, HBB, HBD, HBE1, HECTD1, HINT1, HMGB1, HNRNPA0, HNRNPA1, HNRNPA1L2, HNRNPA1L3, HNRNPA2B1, HNRNPA3, HNRNPAB,
HNRNPC, HNRNPCL1, HNRNPCL2, HNRNPCL4, HNRNPD, HNRNPDL, HNRNPF, HNRNPH1, HNRNPH3, HNRNPK, HNRNPL, HNRNPM, HNRNPR, HNRNPU, HNRNPUL1, HNRNPUL2, HPRT1, HSD17B10, HSD17B4, HSP90AA1, HSP90AA4P, HSP90AB1, HSP90AB3P, HSP90B1, HSP90B2P,
HSPA1L, HSPA4, HSPA5, HSPA8, HSPA9, HSPD1, HSPE1, HSPH1, HYOU1, IGF2BP2, IGF2BP3, ILF2, ILF3, IPO4, IPO5, IPO7, IQGAP1, KBTBD7, KIAA1217, KIF1B, KIF2A, KIF5C, KLHL4, KNOP1, KPNA1,
KPNA3, KPNA4, KRT1, KRT10, KRT13, KRT14, KRT17, KRT2, KRT24, KRT5, KRT6A, KRT6B, KRT6C, KRT75, KRT76, KRT85, KRT9, KTN1, LACTB, LAMA3, LAMA5, LAMB3, LAMC1, LAMC2, LARP1,
LARP4B, LDHA, LDHB, LETM1, LGALS1, LGALS3BP, LLPH, LRPPRC, LRRC1, LSM12, LUC7L, LUC7L2, LUC7L3, LYAR, MAP7, MAP7D1, MATR3, MCM2, MCM3, MCM4, MCM7, MCRIP2, MDH2, MDN1, MIF,
MNDA, MOV10, MRM3, MRPL1, MRPL11, MRPL12, MRPL22, MRPL46, MRPL47, MRPL49, MRPL51, MRPL54, MRPS11, MRPS14, MRPS15, MRPS16, MRPS18B, MRPS2, MRPS21, MRPS22, MRPS23, MRPS26, MRPS27, MRPS28, MRPS31,
MRPS34, MRPS35, MRPS5, MRPS6, MRPS7, MRPS9, MSH2, MSI2, MSN, MTDH, MTHFD1, MTREX, MVP, MYBBP1A, MYH9, MYO1B, MYO1C, MYO1E, NACA, NAP1L1, NASP, NAT10, NCBP1, NCBP3, NHP2,
NIFK, NKRF, NME1, NONO, NOP16, NOP53, NOP58, NPM1, NRAP, NRDC, NSDHL, NSUN2, NTPCR, NUCLEOLIN, NUFIP2, NXF1, OAT, P4HB, PABPC1, PABPC3, PABPC4, PABPN1, PARP1, PARP4, PCBP2,
PCNA, PDCD6IP, PDIA3, PDIA6, PFDN2, PFN1, PFN2, PGAM5, PGK1, PHB1, PITHD1, PKM, PLEC, PLOD1, PLS3, PNPLA6, PNPT1, POLR1G, POLR2E, POLR3H, POP1, PPA1, PPIA, PPIF, PPP1CB,
PPP1CC, PPP1R10, PPP1R15A, PPP2CA, PPP2R1A, PPP2R1B, PPP2R2A, PPP2R2C, PPP2R2D, PRDX1, PRDX4, PRDX6, PRKDC, PRKRA, PRMT1, PRPF19, PRPSAP2, PRRC2C, PRSS1, PRSS2, PRSS3, PRSS3P2, PSMA2, PSMA5, PSMB5,
PSMB7, PSMD12, PSMD13, PTBP1, PTCD3, PTDSS1, PUF60, PURA, PURB, PWP1, PYCR2, PYHIN1, PYM1, QDPR, RAB15, RAB1A, RACK1, RAMAC, RAMACL, RARS1, RBFOX2, RBM28, RBM39, RBM4B, RBMS2,
RBMX, RBMXL2, RCC2, RCN2, RDX, RFC1, RFC2, RFC4, RFC5, RIOK2, RMP64, RNF150, RNF25, RNH1, RNMT, RPA1, RPF2, RPL10A, RPL10L, RPL11, RPL12, RPL13, RPL13A, RPL14, RPL15,
RPL18, RPL18A, RPL19, RPL22, RPL23, RPL23A, RPL24, RPL27, RPL27A, RPL28, RPL3, RPL30, RPL31, RPL35A, RPL36, RPL36A, RPL36AL, RPL37A, RPL37AP8, RPL38, RPL4, RPL5, RPL6, RPL7A, RPL8,
RPL9, RPLP0, RPLP0P6, RPLP1, RPLP2, RPN1, RPP30, RPRD2, RPS10, RPS11, RPS13, RPS14, RPS15, RPS15A, RPS16, RPS17, RPS19, RPS2, RPS20, RPS21, RPS23, RPS24, RPS25, RPS27, RPS27L,
RPS28, RPS3, RPS3A, RPS4X, RPS5, RPS6, RPS7, RPS8, RPS9, RRBP1, RRM1, RRP12, RRP1B, RRS1, RSL1D1, RSL24D1, RTCA, RTCB, RTRAF, RUVBL1, RUVBL2, SAR1A, SAR1B, SART3, SCARB1,
SDCCAG8, SDF2L1, SDHA, SDHB, SEC16A, SEC23B, SEC61A1, SERBP1, SET, SETSIP, SF3B2, SF3B3, SF3B4, SF3B6, SFPQ, SFRP1, SHMT2, SKIC8, SKP1, SLC25A3, SLC25A43, SLC25A5, SMARCA4, SMARCC2, SMARCE1,
SMC2, SMC4, SND1, SNRNP70, SNRPA, SNRPB, SNRPC, SNRPD1, SNRPD2, SNRPE, SNRPF, SNRPG, SNRPGP15, SPOUT1, SRP14, SRP68, SRP72, SRPK1, SRPRA, SRRT, SRSF1, SRSF10, SRSF2, SRSF4, SRSF5,
SRSF6, SRSF7, SRSF9, SSB, SSBP1, STAU1, STAU2, STRAP, STRBP, SUGP2, SUPV3L1, SYNCRIP, TAF15, TAGLN2, TCAF1, TCP1, TEP1, TFAM, TFAP2A, TFG, THRAP3, TIA1, TIAL1, TKT, TMC1,
TNRC6A, TNRC6B, TNRC6C, TOP1, TRA2A, TRA2B, TRIM25, TRIM28, TRIM29, TRMT1L, TRMT6, TSLIG3A, TSLIG3B, TSR1, TUBA1C, TUBA4A, TUBB, TUBB1, TUBB4B, TUBB6, TUFM, U2AF2, U2SURP, UBA1, UBAP2L,
UBE3A, UBQLN4, UGP2, UPF1, UQCRC1, USP10, USP14, USP5, UTP15, UTP23, VCP, VIM, VPS26A, VPS26B, VPS29, VPS35, WDR12, WDR5, WDR6, WDR77, XRCC5, XRCC6, XRN1, XRN2, YBX1,
YBX3, YTHDC2, YWHAB, YWHAE, YWHAG, YWHAH, YWHAZ, ZC3H4, ZC3HAV1, ZCRB1, ZMAT3, ZNF326

Gene list: PMC4891818-srep27114-s5.xls-RIOK2-symbol RIOK2
Study: PMC4891818
